cell activation
Homo sapiens, Gene Ontology annotations

A multicellular organismal process by which exposure to an activating factor such as a cellular or soluble ligand results in a change in the morphology or behavior of a cell.

Identifier: GO:0001775
Parent terms: is a cellular process; is a multicellular organismal process
Child terms with annotated genes: cell activation involved in immune response (181); egg activation (11); skeletal muscle satellite cell activation (3); platelet activation (85); keratinocyte activation (3); endothelial cell activation (10); leukocyte activation (506); glial cell activation (38); fibroblast activation (9)
Aspect: biological process
Further genes annotated only to more specific terms: 613
Evidence codes: IBA biological aspect of ancestor; IDA direct assay; IEA electronic annotation; ISS sequence or structural similarity; NAS non-traceable author statement; TAS traceable author statement

Genes annotated directly (9):
- CD24 (CD24 molecule): involved in, IDA PMID:8223854; IBA
- SLURP1 (secreted LY6/PLAUR domain containing 1): involved in, NAS PMID:11285253
- CCL3 (C-C motif chemokine ligand 3): involved in, IDA (results in morphogenesis of endothelial cell of vascular tree) PMID:10706735
- PDGFA (platelet derived growth factor subunit A): involved in, TAS PMID:10508235
- PLCG2 (phospholipase C gamma 2): involved in, ISS (occurs in dendritic cell; part of response to yeast); IEA
- SYK (spleen associated tyrosine kinase): involved in, ISS (occurs in dendritic cell; part of response to yeast); IEA
- IGF1 (insulin like growth factor 1): acts upstream of or within, IDA PMID:22797923
- PDGFRA (platelet derived growth factor receptor alpha): involved in, TAS PMID:10508235
- CLEC7A (C-type lectin domain containing 7A): involved in, ISS (occurs in dendritic cell; part of response to yeast)
